18812439-Table1
Homo sapiens, Harmonizome dataset GeneSigDB Published Gene Signatures

Study: PMID:18812439
Link: http://genesigdb.org/genesigdb/signaturedetail.jsp?signatureId=18812439-Table1
Set type: PubMedID
Association: gene-PubMedID associations by PubMedID of publication reporting gene signature
Measurement: association by data aggregation

Genes (10):
MIR127, MIR181D, MIR31, MIR497, MIR155, MIR30A, MIR29C, MIR21, MIR98, MIR335
